Set: protein transport along microtubule (GO:0098840)
Species: Caenorhabditis elegans
Database: WormEnrichr library GO Biological Process AutoRIF Predicted zscore
Set type: genes predicted for the term from their co-expression with genes already linked to it

Genes (199):
pitp-1, cpna-5, che-12, Y67A10A.7, pghm-1, gcy-8, lin-11, kvs-2, unc-18, dyf-1, rgs-6, clh-2, cmk-1, zfh-2, nhr-1, unc-115, sbt-1, T28D6.5, osm-5, unc-1, K05F1.6, F10E7.9, shk-1, zag-1, ZK265.7,
exp-2, zig-8, lge-1, daf-19, nep-21, frm-3, tmem-132, cha-1, F57C7.4, C29H12.6, rrc-1, aptf-1, bbs-1, osm-12, lgc-39, K09F5.6, bug-1, unc-10, Y106G6G.2, abts-3, atgp-1, bbs-2, kin-29, dgk-5, dma-1,
acy-1, cest-19, jip-1, F42C5.9, qui-1, znf-474, DH11.5, jkk-1, ida-1, mks-3, exc-7, Y64G10A.7, unc-41, rhgf-1, glr-5, apt-9, unc-79, madd-4, bbs-8, Y54G2A.26, unc-53, H11E01.3, arcp-1, C35E7.4, bbs-9,
unc-2, ptp-3, unc-80, egl-30, sphr-1, C56G2.4, sol-1, cab-1, slo-1, unc-13, agr-1, zchc-1A, F53C3.5, ceh-24, snt-4, ugt-56, inpp-1, tag-180, unc-86, unc-3, B0198.3, T06G6.3, trk-1, sad-1, F28E10.1,
kcnl-3, clip-1, Y102A11A.9, rbf-1, frm-8, syd-1, gcy-32, sre-23, mpz-1, dop-5, che-2, ptr-5, che-3, cutl-26, gpa-7, F54E4.3, tbc-18, tyra-3, lgc-20, che-11, ZK287.1, vab-3, unc-30, T28D6.4, lgc-4,
ceh-31, F07A5.4, rgs-1, twf-2, nlr-1, gpr-158, syg-1, F54G2.1, nrx-1, nca-2, arl-3, frpr-9, dyf-18, unc-36, F21C10.3, cka-2, mec-7, daf-10, ric-19, aex-3, F13E9.11, ift-139, ZK813.5, acr-12, fmil-1,
ast-1, egl-2, jnk-1, dyf-13, Y43F8C.3, C33A12.4, glr-1, plc-1, ceh-6, glc-3, plx-2, syd-9, mig-39, lim-4, Y9C2UA.1, unc-24, gar-2, ctbp-1, acy-2, ccb-1, F26E4.3, gbb-2, tbc-7, ptp-1, unc-43,
kcnl-1, lntl-1, W03G11.4, cah-2, klp-13, F32B5.7, ift-74, unc-25, gogo-1, H10E21.5, dyf-6, unc-14, marc-5, cdka-1, unc-73, lad-2, Y73F8A.5, mfsd-6, ppm-1.H, max-1, H10D18.1, tbc-16, mapk-15, K02F2.5
